ITPR3 (Homo sapiens): relations recorded in MSigDB transcription factor motif sets

ITPR3 has its expression controlled by ALX1; ATP12A; CEBPB; CEBPD; DBP; ELF2; ETS1; ETS2; FOXA1; FOXO1; FOXO4; GABPA; GABPB2; IRF8; LEF1; LHX3; MYOD1; NR3C1; PAX4; POU2F1; POU3F2; PRRX2; REPIN1; SREBF1; STAT6.
ITPR3 has its expression controlled by TCF3; TEAD1; TFAP4; TRAF4; VSX1; ZBTB14; ZEB1.